Disease: progressive familial intrahepatic cholestasis 4
Species: Homo sapiens
Database: Alliance of Genome Resources disease annotations
Description: A progressive familial intrahepatic cholestasis characterized by autosomal recessive inheritance that has material basis in mutation in the TJP2 gene on chromosome 9q21.
Identifier: DOID:0070224
Synonyms: PFIC4; TJP2 deficit
Parent terms: is a autosomal recessive disease; is a progressive familial intrahepatic cholestasis
Evidence codes: IAGP association of genotype and phenotype

Associated genes (1):
- TJP2 (tight junction protein 2): implicated, IAGP
